# T follicular helper(Tfh) cell, Lung

Organism: Homo sapiens
Source: CellMarker 2.0
Tissue: Lung
Condition: normal

Marker genes (4):
- CXCR5 (C-X-C motif chemokine receptor 5): experiment (PMID 32255375)
- ICOS (inducible T cell costimulator): experiment (PMID 32255375)
- PDCD1 (programmed cell death 1): reported as PD-1; experiment (PMID 32255375, 33178221)
- TNFRSF4 (TNF receptor superfamily member 4): reported as OX40; experiment (PMID 32255375)

Cell Ontology: CL:0002038
Papers: Human Lung Conventional Dendritic Cells Orchestrate Lymphoid Neogenesis during Chronic Obstructive Pulmonary Disease. American journal of respiratory and critical care medicine 2020 (PMID 32255375) | T-Cell Hyperactivation and Paralysis in Severe COVID-19 Infection Revealed by Single-Cell Analysis. Frontiers in immunology 2020 (PMID 33178221)
